actin cytoskeleton
Homo sapiens, Harmonizome dataset GO Cellular Component Annotations 2023

The part of the cytoskeleton (the internal framework of a cell) composed of actin and associated proteins. Includes actin cytoskeleton-associated complexes. (Gene Ontology, GO_0015629)

Link: http://amigo.geneontology.org/amigo/term/GO:0015629
Set type: cellular component
Association: gene-cellular component associations from curated gene annotations
Measurement: association by literature curation

Genes (328):
ABL1, ABL2, ABLIM1, ABLIM2, ABLIM3, ABRA, ACACA, ACKR2, ACTA1, ACTB, ACTC1, ACTG1, ACTL7B, ACTL8, ACTN1, ACTN2, ACTN3, ACTN4, ACTR2, ACTR3, ADAM17, ADAM8, ADCY8, AFAP1, AHNAK,
AIF1, AIF1L, AKAP13, ALDOA, AMOT, AMPH, ANG, ANKRD23, ANLN, ANXA1, APBB3, APC2, APEX1, ARHGAP21, ARHGAP32, ARHGAP33, ARHGAP6, ARPC1A, ARPC1B, ARPC2, ARPC3, ARPC5, ARSJ, ASAP1, ATP12A,
AUTS2, AVIL, AXL, BAIAP2, BAIAP2L1, BARX2, BIN1, BIN2, BPIFB4, C10orf90, CALD1, CAPG, CAPN2, CAPZA1, CAPZA2, CAPZB, CARMIL2, CASK, CATIP, CD274, CD2AP, CDC42EP3, CDC42EP4, CDH1, CDH2,
CENPQ, CFL1, CFL2, CLDN5, CLIC4, CLIC5, CNN1, CNN2, CNN3, CNR1, COBL, CORIN, CORO1A, CORO1B, CORO1C, CORO2B, COTL1, CROCC, CTTN, CTTNBP2NL, DAPK1, DBN1, DBNL, DDR2, DENND2A,
DGKH, DHX9, DIAPH1, DIAPH2, DIAPH3, DMTN, DNAJA3, DRC9, DSTN, DYNLL1, EEF1A1, EFR3B, EPHA3, EZR, FAM107A, FER, FERMT3, FGR, FHDC1, FILIP1, FLII, FLNA, FLNB, FLOT1, FLOT2,
FLT1, FMN2, FOXA3, FSCN1, FSCN2, FSCN3, FYB1, GAS2, GAS2L1, GAS2L2, GAS2L3, GAS7, GBP1, GCOM1, GFRAL, GJB6, GSN, GYS2, H1-0, HAX1, HCK, HNRNPC, IFIT5, ILF3, INF2,
INTS6, IQGAP1, IQGAP2, KALRN, KANSL2, KIF9, KLHL14, KLHL17, KLHL2, KLHL20, KLHL27, KNTC1, KPTN, LAD1, LANCL2, LASP1, LCP1, LIMA1, LIMD2, LLGL1, LLGL2, LMOD1, LMOD2, LPXN, LSP1,
MACF1, MARCKS, MARK2, MICAL1, MICAL2, MISP, MLPH, MPRIP, MSRA, MSRB1, MTSS1, MTSS2, MYADM, MYH9, MYL2, MYLK, MYLK3, MYO15A, MYO19, MYO1A, MYO1B, MYO1C, MYO1D, MYO1E, MYO1F,
MYO1G, MYO1H, MYO5A, MYO5B, MYO5C, MYO6, MYO7A, MYO7B, MYO9B, MYOT, MYOZ1, MYOZ2, MYOZ3, MYRIP, NCOA5, NDC1, NEB, NEURL1B, NEXN, NHERF1, NOL3, NOTCH3, NPFFR2, NPM3, NTN1,
ONECUT2, OPHN1, PAK1, PALLD, PARVA, PARVB, PARVG, PAWR, PDLIM5, PDLIM7, PDXP, PEAK1, PEAK3, PKD2L1, PLEKHH2, PLS1, PLS3, POF1B, PPP1R12A, PPP1R9A, PPP1R9B, PSTPIP1, PSTPIP2, RAC1, RAC2,
RAPGEF3, RARA, RCSD1, RDX, RGS22, RHOQ, RIGI, RND1, SAMD14, SCIN, SCNN1D, SEPTIN2, SEPTIN9, SH3PXD2A, SH3PXD2B, SHLD2, SHROOM1, SHROOM2, SHROOM3, SHROOM4, SIPA1L1, SLC2A1, SMTN, SNCA, SORBS2,
SPECC1L, SPPL2B, SPRY2, SPTA1, SPTAN1, SPTB, SPTBN1, SPTBN2, SPTBN4, SPTBN5, SRCIN1, STK38L, STOML2, SVIL, SWAP70, SYNPO, SYNPO2, SYNPO2L, TAF5, TAGLN2, TAGLN3, TAOK2, TAX1BP3, TEK, TLN2,
TMEM63B, TMOD1, TOPBP1, TPM1, TPM2, TPM3, TPM4, TRIOBP, TRMT10A, TRPV4, TSC1, TSPAN5, TTC17, TWF1, TWF2, USH1G, VASP, VCAM1, VIL1, VILL, WAS, WASF1, WASF2, WASL, WDR1,
WIPF1, ZNF74, ZYX
